MRPL12 (Homo sapiens): relations recorded in MSigDB transcription factor motif sets

MRPL12 has its expression controlled by CEBPA; ESRRA; FOXN1.